Organism: Homo sapiens
Source: Enrichr library Rare Diseases AutoRIF ARCHS4 Predictions
Set type: genes associated with a disease
Resource: https://amp.pharm.mssm.edu/geneshot/

Genes (200):
A2ML1, ABCA12, AC079776.4, ADGRF4, ADM, ALOX12B, ALOXE3, ALS2CL, AMPD3, ANXA8L1, AQP3, ARHGEF37, ASPRV1, BCL3, BPIFC, CALML3, CALML5, CAPNS2, CASP14, CDSN, CEBPB, CERS3, CLCA2, CLDN1, CNFN,
CRCT1, CSF3, CSTA, CSTB, CTC-518B2.8, CWH43, CXCL2, CXCL3, CXCL8, DEFB4A, DEFB4B, DMKN, DSC1, DSC3, DSG1, DSG3, DSP, DUOXA1, ECM1, EVPL, FAM25A, FLG, FLG2, FOSL2, FOXN1,
GJB2, GJB3, GJB4, GJB5, GJB6, GPR84, GRHL3, HR, ICAM1, IER3, IFFO2, IL1B, IL1RN, IL20RB, IL36G, IL36RN, IL6, IRAK2, IRF6, ITPKC, IVL, JUP, KCNK7, KCTD11, KLF5,
KLK10, KLK13, KLK5, KLK7, KLK8, KPLCE, KPRP, KRT1, KRT10, KRT14, KRT16, KRT16P6, KRT2, KRT6A, KRT6B, KRT6C, KRT77, KRT78, KRTDAP, LAD1, LAMP1, LCE1A, LCE1B, LCE1C, LCE1F,
LCE2A, LCE2B, LCE2C, LCE2D, LCE3D, LCE3E, LCE6A, LGALS7, LGALS7B, LORICRIN, LY6D, LY6G6C, LYPD3, MAP3K6, METRNL, MICALL1, MMP14, MMP19, MSC, NCCRP1, NECTIN1, NINJ1, NIPAL4, PERP, PFKFB3,
PGLYRP3, PGLYRP4, PI3, PKP1, PKP3, PLA2G2F, PLA2G4E, PLA2G4F, PLAUR, PML, POF1B, PPARD, PPL, PSAPL1, PTGS2, RAB7B, RARG, RHCG, RNF19B, RNF39, RP1-20N18.10, S100A11, S100A7, S100A7A, SACK1C,
SACK1G, SBNO2, SBSN, SCEL, SDC1, SDC4, SERPINA12, SERPINB12, SERPINB13, SERPINB2, SERPINB4, SERPINB5, SERPINB7, SFN, SGPP2, SLC10A6, SLURP1, SNX33, SNX9, SPHK1, SPINK5, SPRR1A, SPRR1B, SPRR2A, SPRR2B,
SPRR2D, SPRR2E, SPRR2F, SPRR2G, SPSB1, SQOR, SRC, SULT2B1, TGM1, TGM3, TICAM1, TMBIM1, TMEM79, TMPRSS11D, TMPRSS13, TNIP1, TOM1, TP63, TRIM29, TRIP10, WFDC5, ZC3H12A, ZDHHC5, ZNF750, ZNFX1

Gene list: Ichthyosis lamellar autosomal dominant
